Hand Osteoarthritis
Rattus norvegicus, Rat Genome Database disease ontology annotations

Identifier: DOID:9005040
Synonyms: Degenerative joint disease of hand; Osteoarthritis - hand joint; Osteoarthrosis of hand
Parent terms: is a osteoarthritis
Evidence codes: ISO sequence orthology

Shown not to apply (4):
- Il4 (interleukin 4): no association, ISO PMID:20219689
- Il4r (interleukin 4 receptor): no association, ISO PMID:20219689
- Esr2 (estrogen receptor 2): no association, ISO PMID:19884274
- Esr1 (estrogen receptor 1): no association, ISO PMID:19884274
